Compound: PD226400
Species: Homo sapiens
Database: Probes & Drugs

Targets (7):
- RAB9A (RAB9A, member RAS oncogene family): biochemical pActivity 5.65
- TSHR (thyroid stimulating hormone receptor): biochemical pActivity 5.3
- NPC1 (NPC intracellular cholesterol transporter 1): biochemical pActivity 5.45
- TP53 (tumor protein p53): biochemical pActivity 4.8
- RORC (RAR related orphan receptor C): biochemical pActivity 4.72
- MAPT (microtubule associated protein tau): biochemical pActivity 6.9
- HPGD (15-hydroxyprostaglandin dehydrogenase): biochemical pActivity 4.5
